cytoplasmic exosome (RNase complex)
Xenopus tropicalis, Gene Ontology annotations

A ribonuclease complex that has 3-prime to 5-prime processive hydrolytic exoribonuclease activity producing 5-prime-phosphomonoesters. Participates in a multitude of cellular RNA processing and degradation events preventing nuclear export and/or translation of aberrant RNAs. Restricted to processing linear and circular single-stranded RNAs (ssRNA) only. RNAs with complex secondary structures may have to be unwound or pre-processed by co-factors prior to entering the complex, esp if the 3-prime end is structured.

Identifier: GO:0000177
Synonyms: cytoplasmic exosome (ribonuclease complex); cytoplasmic exosome multienzyme ribonuclease complex; prokaryotic exosome multienzyme ribonuclease complex
Parent terms: is a exosome (RNase complex); part of cytoplasm
Aspect: cellular component
Evidence codes: IBA biological aspect of ancestor; ISS sequence or structural similarity

Genes annotated directly (1):
- dis3l (DIS3 like exosome 3'-5' exoribonuclease): part of, ISS; IBA

Genes annotated directly: part of, IBA (9):
dis3 exosc2 exosc3 exosc4 exosc5 exosc6 exosc7 exosc8 exosc9
